Organism: Homo sapiens
Source: ChEA3 tissue library, pancreas
Content: genes co-expressed with the factor in samples of this tissue

Co-expressed genes (300):
ATM, MPHOSPH9, ACAP2, SETX, USP37, SENP5, PARG, NBAS, MGA, UBR2, RLIM, PAFAH1B2, PIKFYVE, ZNF525, RNGTT, CDC27, FOXN2, CPSF2, ATL3, CLASP2, MIB1, ZBED6, ZNF543, SLF2, HPS5,
PPIP5K2, H4C2, SLC25A40, ZNF845, VPS50, WDR89, RBM15, GOLGA8K, ZZZ3, H2BC18, PPP6R3, MAP3K4, ULK4, RELL1, BIRC6, CEP192, RAPGEF6, OMA1, SDE2, AGTPBP1, PIK3R3, SMCHD1, H1-4, HACE1, FBXW7,
NEK4, MFN1, LIN7C, CACUL1, SLC9A7, CLEC4E, ZNF451, RMND5A, SEC23IP, SLC8A1, GOLGA8N, ZNF407, ZNF484, AMD1, VCPIP1, TOR1AIP2, TESPA1, ICE2, TREML2, TAF1, RP11-395C17.1, VIRMA, UBR1, FRYL, ATR,
ZNF28, RP11-583F24.4, TTL, DDX6, IL6RP1, LNPEP, CTC-360J11.7, LIMD1, EXOC8, USP25, OPA1, RIMBP3, CSNK1G3, H4C4, IARS1, MS4A6A, OTOF, CARNMT1, FBXL4, SRGAP2, H4C5, VPS8, ANKRD36BP2, FOXI2, KANSL1L,
KATNAL2, SMU1, DYRK1A, TRIM37, C4orf50, PLCG2, TRPM7, FAM166AP10, RP11-19P22.7, DENND4C, TBCEL, OR4K16P, ZNF780A, EPS15, EIF4A2, WDR7, TRAPPC8, FAM27E3, DMXL1, STAB2, HLTF, KLHL11, NUFIP2, MAN1A2, MCM9,
ST6GALNAC2P1, ERCC6L2, TASOR, TCEANC, ZNF470, LYST, ALMS1, LELP1, IBTK, ELOA2, GAPVD1, AC009299.4, DNAH14, CDC5L, OR2M5, CYB5R4, CSNK1A1, UBA6, PTK2, NDUFS1, KIAA0513, SRBD1, ABCG4, HERC1, OR4S1,
FERRY3, ZFPM2, VTI1A, MTO1, UBR5, OR4B1, SIRPB1, ELL2P2, SYNE1, HTR3D, UBXN7, FAM114A2, LOXHD1, SPATA31D4, ZNF460, H2BC5, DNM1P51, AFG1L, FAM90A12, FAM20B, AC005034.2, PIK3C3, MYO18B, AC006335.10, SACK1A,
ANHX, TPRX2, KNCN, TASOR2, TXLNA, UHMK1, ZMYM4, CCND3P2, MYOD1, RP11-775L16.1, MTCO1P1, PATE2, H2AC20, RAB44, SMAD2, RP11-863N1.4, ACKR5, NANOS2, PRM2, PUS7L, DUX4L16, INTS2, KCNJ12, MCFD2, TTC7B,
SPAST, PPEF2, RP5-947P14.2, ADAM6, RP11-822E23.5, MAPK9, PTPN4, MRGPRX4, NOBOX, OR5A2, SKIC3, CHMP1AP1, ANKRD13C, GRAMD4P1, CUL5, CDRT15P5, NUP133, CKBP1, SLC7A15P, USP17L9P, GAPDHP53, CEP120, RGPD8, RAP2A, FIRRM,
NUP58, DEFT1P, FCRL3, NSFP1, DYNAP, MTREX, METTL25, CEP97, DUX4L46, BLTP3A, RC3H2, CAPS2, NAPG, RP11-554D14.1, OSBPL10, RP11-347H15.6, ASCC3, RNF169, LINC00680, ST8SIA1, CACNA1G, DNM1P34, FOXN4, ATF2, NOS2P1,
RP11-81M19.1, PRAMEF30P, C1QTNF9, GARIN3, TAOK1, RP11-536C10.21, DNAH10, CICP9, GPR31, DMRTB1, ZNF200, URI1, SLC33A1, RP11-162O12.1, MRE11, PANK3, KRTAP10-9, TULP4, KLF18, ANKRD20A19P, SUCLG2P4, TPP2, ZNF805, RP11-705C15.2, CDKAL1,
ACTL7B, CAND1, RP11-794P6.2, STAG1, DUX4L26, UBQLN4P2, BX004987.1, WASHC4, FYB2, RILPL2, RP11-505K1.1, VN1R4, GDAP2, URB1, RP11-74K11.1, DUX4L19, GOLGA8J, ZNF304, ABCC12, CMSS1, HBS1L, LRBA, RABEP1, INTS8, SP3

Transcription factor: ZBTB11 (zinc finger and BTB domain containing 11)
